hindbrain ventricular layer
Mus musculus, Alliance of Genome Resources curated wild-type expression

Identifier: EMAPA:32898
Parent terms: is a brain ventricular layer; part of hindbrain lateral wall
Child terms with annotated genes: rhombomere ventricular layer (9); myelencephalon ventricular layer (8); medulla oblongata ventricular layer (382); metencephalon ventricular layer (583)
Aspect: anatomical structure
Further genes annotated only to more specific terms: 590

Genes expressed here (109):
- Efnb2 (ephrin B2): (TS20, immunohistochemistry) PMID:10839360
- H1f10 (H1.10 linker histone): (TS21, immunohistochemistry) PMID:28766996
- Wnt5a (WNT family member 5A): (TS19, RNA in situ) PMID:36325991; (TS19, RNA in situ) PMID:18364260
- Robo1 (roundabout guidance receptor 1): (TS17, RNA in situ) PMID:17826360
- Ankk1 (ankyrin repeat and kinase domain containing 1): (TS22, immunohistochemistry) PMID:27166167; (TS25, immunohistochemistry) PMID:27166167
- Nwd1 (NACHT and WD repeat domain containing 1): (TS21, immunohistochemistry) PMID:30004576
- Lrrk2 (leucine-rich repeat kinase 2): (TS20, RNA in situ) PMID:20403420; (TS17, RNA in situ) PMID:20403420
- St8sia4 (ST8 alpha-N-acetyl-neuraminide alpha-2,8-sialyltransferase 4): (TS18, RNA in situ) PMID:9499389; (TS20, RNA in situ) PMID:9499389
- Nppc (natriuretic peptide type C): (TS22, RNA in situ) PMID:15196958
- Lifr (LIF receptor alpha): (TS20, RNA in situ) PMID:18031722; (TS19, RNA in situ) PMID:18031722
- Ebf3 (early B cell factor 3): (TS19, RNA in situ) PMID:9389446
- Mki67 (antigen identified by monoclonal antibody Ki 67): (TS21, immunohistochemistry) PMID:28766996
- Hmg20b (high mobility group 20B): (TS19, RNA in situ) PMID:11207365
- Fzd3 (frizzled class receptor 3): (TS20, RNA in situ) PMID:17582687; (TS19, RNA in situ) PMID:18364260
- Extl3 (exostosin-like glycosyltransferase 3): (TS19, RNA in situ) PMID:15246697; (TS19, RNA in situ) PMID:14618397; 1 more
- Lrfn1 (leucine rich repeat and fibronectin type III domain containing 1): (TS17, RNA in situ) PMID:18848646
- Drgx (dorsal root ganglia homeobox): (TS19, knock-in reporter) PMID:12917357; (TS17, knock-in reporter) PMID:12917357
- Plp1 (proteolipid protein (myelin) 1): (TS22, RNA in situ) PMID:9763477; (TS25, RNA in situ) PMID:9763477
- Brca2 (breast cancer 2, early onset): (TS19, RNA in situ) PMID:11207365
- Mgll (monoglyceride lipase): (TS22, RNA in situ) PMID:21345367
- Cep164 (centrosomal protein 164): (TS27, knock-in reporter) PMID:31990917
- Wls (wntless WNT ligand secretion mediator): (TS23, RNA in situ) PMID:25209290
- Plpp3 (phospholipid phosphatase 3): (TS21, knock-in reporter) PMID:19123136
- Rock2 (Rho-associated coiled-coil containing protein kinase 2): (TS18, RNA in situ) PMID:15151987
- Sox9 (SRY (sex determining region Y)-box 9): (TS17, RNA in situ) PMID:9119111; (TS19, RNA in situ) PMID:9119111; 1 more
- Lrrc4 (leucine rich repeat containing 4): (TS17, RNA in situ) PMID:18848646
- Fzd9 (frizzled class receptor 9): (TS17, RNA in situ) PMID:10198163
- Sema6a (sema domain, transmembrane domain (TM), and cytoplasmic domain, (semaphorin) 6A): (TS25, RNA in situ) PMID:9204478; (TS23, RNA in situ) PMID:9204478
- Hmga2 (high mobility group AT-hook 2): (TS22, RNA in situ) PMID:9824208; (TS25, RNA in situ) PMID:9824208
- Sox1 (SRY (sex determining region Y)-box 1): (TS21, immunohistochemistry) PMID:17123792
- Cpne5 (copine V): (TS24, immunohistochemistry) PMID:18614158; (TS21, RNA in situ) PMID:18614158
- Unc5b (unc-5 netrin receptor B): (TS20, RNA in situ) PMID:11387206
- Pax3 (paired box 3): (TS19, RNA in situ) PMID:8287471
- Eya1 (EYA transcriptional coactivator and phosphatase 1): (TS20, RNA in situ) PMID:9006082; (TS19, RNA in situ) PMID:9006082
- Adcyap1r1 (adenylate cyclase activating polypeptide 1 receptor 1): (TS20, RNA in situ) PMID:12417650; (TS22, RNA in situ) PMID:9689127
- Id1 (inhibitor of DNA binding 1, HLH protein): (TS17, RNA in situ) PMID:1426618; (TS22, RNA in situ) PMID:7637581; 2 more
- Mybl1 (Myb proto-oncogene like 1): (TS17, RNA in situ) PMID:7813437
- Ntn1 (netrin 1): (TS21, RNA in situ) PMID:33195252; (TS19, RNA in situ) PMID:33195252; 1 more
- Dach1 (dachshund family transcription factor 1): (TS19, RNA in situ) PMID:11804780
- Rgma (repulsive guidance molecule family member A): (TS22, RNA in situ) PMID:15053976
- Capn2 (calpain 2): (TS22, RNA in situ) PMID:18415939
- Rarg (retinoic acid receptor, gamma): (TS20, immunohistochemistry) PMID:8174226
- Col2a1 (collagen, type II, alpha 1): (TS19, RNA in situ) PMID:9119111; (TS17, RNA in situ) PMID:9119111; 1 more
- Smad2 (SMAD family member 2): (TS17, immunohistochemistry) PMID:12799085
- Dcc (DCC netrin 1 receptor): (TS19, RNA in situ) PMID:33195252; (TS21, RNA in situ) PMID:33195252
- Adgra3 (adhesion G protein-coupled receptor A3): (TS17, RNA in situ) PMID:18848646
- Pax6 (paired box 6): (TS19, RNA in situ) PMID:11804780
- Lrig2 (leucine-rich repeats and immunoglobulin-like domains 2): (TS17, RNA in situ) PMID:18848646
- Plxnb1 (plexin B1): (TS21, RNA in situ) PMID:14534257
- Lrig1 (leucine-rich repeats and immunoglobulin-like domains 1): (TS17, RNA in situ) PMID:18848646; (TS22, RNA in situ) PMID:26651291
- Gpsm2 (G-protein signalling modulator 2 (AGS3-like, C. elegans)): (TS23, RNA in situ) PMID:12571286
- Dll3 (delta like canonical Notch ligand 3): (TS20, RNA in situ) PMID:9272948
- Neurog2 (neurogenin 2): (TS17, RNA in situ) PMID:16677628; (TS20, RNA in situ) PMID:19618476; 1 more
- Igsf8 (immunoglobulin superfamily, member 8): (TS19, RNA in situ) PMID:12595239; (TS21, RNA in situ) PMID:12595239; 1 more
- Kit (Kit proto-oncogene receptor tyrosine kinase): (TS21, RNA in situ) PMID:1811937
- Cdc42 (cell division cycle 42): (TS18, RNA in situ) PMID:15151987
- Ebf1 (early B cell factor 1): (TS19, RNA in situ) PMID:9389446
- Notch1 (notch 1): (TS17, immunohistochemistry) PMID:17685488; (TS20, RNA in situ) PMID:1764995
- Ascl1 (achaete-scute family bHLH transcription factor 1): (TS20, RNA in situ) PMID:19618476
- Myt1 (myelin transcription factor 1): (TS20, RNA in situ) PMID:24214099; (TS21, RNA in situ) PMID:24214099
- Bmp6 (bone morphogenetic protein 6): (TS19, immunohistochemistry) PMID:8287471
- Csf1r (colony stimulating factor 1 receptor): (TS20, RNA in situ) PMID:10381505
- Rarb (retinoic acid receptor, beta): (TS20, immunohistochemistry) PMID:8174226
- Ankfy1 (ankyrin repeat and FYVE domain containing 1): (TS21, RNA in situ) PMID:28123425
- Nedd1 (neural precursor cell expressed, developmentally down-regulated gene 1): (TS22, immunohistochemistry) PMID:18239929
- Rhoa (ras homolog family member A): (TS18, RNA in situ) PMID:15151987
- Celsr1 (cadherin, EGF LAG seven-pass G-type receptor 1): (TS19, RNA in situ) PMID:36325991
- Pax2 (paired box 2): (TS17, RNA in situ) PMID:1977575
- Eya2 (EYA transcriptional coactivator and phosphatase 2): (TS20, RNA in situ) PMID:9006082; (TS19, RNA in situ) PMID:9006082
- Rac1 (Rac family small GTPase 1): (TS18, RNA in situ) PMID:15151987
- Nes (nestin): (TS20, immunohistochemistry) PMID:9875844
- Lrrn1 (leucine rich repeat protein 1, neuronal): (TS17, RNA in situ) PMID:18848646
- Pclaf (PCNA clamp associated factor): (TS19, RNA in situ) PMID:16815099
- Panx1 (pannexin 1): (TS19, RNA in situ) PMID:26453396
- Mtss1 (MTSS I-BAR domain containing 1): (TS20, RNA in situ) PMID:12482861
- Lbx1 (ladybird homeobox 1): (TS20, RNA in situ) PMID:8645601; (TS19, RNA in situ) PMID:8645601
- Jag1 (jagged 1): (TS17, RNA in situ) PMID:9108364; (TS19, RNA in situ) PMID:9315901
- Reep3 (receptor accessory protein 3): (TS22, RNA in situ) PMID:21345367
- Nrbp2 (nuclear receptor binding protein 2): (TS19, RNA in situ) PMID:18619852; (TS27, RNA in situ) PMID:18619852
- Inka2 (inka box actin regulator 2): (TS21, RNA in situ) PMID:26292052
- Dll1 (delta like canonical Notch ligand 1): (TS20, RNA in situ) PMID:9272948
- Ebf2 (early B cell factor 2): (TS19, RNA in situ) PMID:9389446
- Ntrk2 (neurotrophic tyrosine kinase, receptor, type 2): (TS24, RNA in situ) PMID:2171894
- Pecam1 (platelet/endothelial cell adhesion molecule 1): (TS20, immunohistochemistry) PMID:21852397
- Smn1 (survival motor neuron 1): (TS20, RNA in situ) PMID:19642194; (TS20, immunohistochemistry) PMID:19642194
- Neurog1 (neurogenin 1): (TS20, RNA in situ) PMID:9000438
- Id2 (inhibitor of DNA binding 2): (TS20, RNA in situ) PMID:7637581
- Fgfr2 (fibroblast growth factor receptor 2): (TS17, RNA in situ) PMID:1315677
- Lepr (leptin receptor): (TS22, RNA in situ) PMID:10854577; (TS19, RNA in situ) PMID:10854577; 1 more
- Zeb2 (zinc finger E-box binding homeobox 2): (TS20, RNA in situ) PMID:16957952
- Olig2 (oligodendrocyte transcription factor 2): (TS21, immunohistochemistry) PMID:26292052
- Tubb3 (tubulin, beta 3 class III): (TS24, immunohistochemistry) PMID:18614158; (TS25, immunohistochemistry) PMID:27166167; 1 more
- Lama1 (laminin, alpha 1): (TS20, RNA in situ) PMID:8359228
- Pxdn (peroxidasin): (TS17, RNA in situ) PMID:18848646
- Pdgfra (platelet derived growth factor receptor, alpha polypeptide): (TS22, RNA in situ) PMID:9763477
- Fgfrl1 (fibroblast growth factor receptor-like 1): (TS24, RNA in situ) PMID:19544582
- Zfp503 (zinc finger protein 503): (TS19, RNA in situ) PMID:21945624; (TS20, RNA in situ) PMID:21945624
- Cyp26b1 (cytochrome P450, family 26, subfamily b, polypeptide 1): (TS22, RNA in situ) PMID:11744378
- Wnt7a (WNT family member 7A): (TS19, RNA in situ) PMID:19210786
- Gfap (glial fibrillary acidic protein): (TS28, RNA in situ) PMID:7720210
- Hspb8 (heat shock protein family B (small) member 8): (TS19, RNA in situ) PMID:22213583; (TS22, RNA in situ) PMID:22213583
- Zfp24 (zinc finger protein 24): (TS17, RNA in situ) PMID:18096443; (TS20, RNA in situ) PMID:19544452; 1 more
- St8sia2 (ST8 alpha-N-acetyl-neuraminide alpha-2,8-sialyltransferase 2): (TS18, RNA in situ) PMID:9499389; (TS20, RNA in situ) PMID:9499389
- Hes3 (hes family bHLH transcription factor 3): (TS20, RNA in situ) PMID:9152013
- Hey1 (hairy/enhancer-of-split related with YRPW motif 1): (TS23, RNA in situ) PMID:10403790
- Vangl1 (VANGL planar cell polarity 1): (TS25, RNA in situ) PMID:16487141
- Gli3 (GLI-Kruppel family member GLI3): (TS22, RNA in situ) PMID:8150204
- Rock1 (Rho-associated coiled-coil containing protein kinase 1): (TS18, RNA in situ) PMID:15151987
- Rnf180 (ring finger protein 180): (TS25, RNA in situ) PMID:18363970
